# Sulfanilsaeure-propylamid

Organism: Homo sapiens
Source: Probes & Drugs

Targets (4):
- CA1 (carbonic anhydrase 1): biochemical pActivity 5.29
- CA12 (carbonic anhydrase 12): biochemical pActivity 5.74
- CA2 (carbonic anhydrase 2): biochemical pActivity 5.46
- CA9 (carbonic anhydrase 9): biochemical pActivity 5.68
